Organism: Homo sapiens
Source: KEA3, PhosD.All library
Content: substrates predicted by PhosD

Predicted substrates (9):
- BLM (BLM RecQ like helicase)
- BRIP1 (BRCA1 interacting DNA helicase 1)
- MYRF (myelin regulatory factor)
- EIF4A3 (eukaryotic translation initiation factor 4A3)
- TP53 (tumor protein p53)
- FANCM (FA complementation group M)
- WRN (WRN RecQ like helicase)
- DUSP8 (dual specificity phosphatase 8)
- HLCS (holocarboxylase synthetase)

Kinase: NEK11 (NIMA related kinase 11)
